# wound healing

Organism: Homo sapiens
Source: Harmonizome dataset GO Biological Process Annotations 2025
Set type: biological process
Association: gene-biological process associations from curated gene annotations
Measurement: association by literature curation

The series of events that restore integrity to a damaged tissue, following an injury. (Gene Ontology, GO_0042060)

Genes (82):
ARL8B, MACF1, EPPK1, PKN1, MMP12, PLEC, TGFBR1, COL3A1, ENG, DSPP, EPB41L4B, LACRT, FZD7, FGF10, RNASE3, VPS4B, SMPD1, PDGFRA, SPRR3, SYT12, PPL, MYOF, CHMP6, ANO5, LRG1,
RNF103-CHMP3, ERBB3, IGF1, ALOX15, MYOZ1, CHMP4C, POFUT3, MIA3, SLC11A1, ARHGEF19, ODAM, TRIM72, ITGB3, CHMP2B, NOG, SMAD3, PRCP, VPS4A, NACA, HPSE, INS, SYTL4, MYH9, FGF13, NF1,
CFLAR, SCARB1, TGFB2, CHMP1A, NRG1, WNT7A, SRF, WNT5A, CLDN1, RAB3A, ERBB2, KRT6A, GATA4, DCBLD2, EVPL, DST, CHMP2A, CHMP4B, TSKU, CHMP1B, FGF1, TPM1, PDGFA, SYT7, HMOX1,
EREG, CHMP7, CORO1B, PPP3CA, JAML, CHMP5, C6orf89

Link: http://amigo.geneontology.org/amigo/term/GO:0042060
